Organism: Homo sapiens
Source: Enrichr library Virus-Host PPI P-HIPSTer 2020
Set type: human proteins that interact, or are predicted to interact, with a virus or viral protein
Resource: http://phipster.org/

Genes (47):
- UBD (ubiquitin like modifier D)
- ABCC9 (ATP binding cassette subfamily C member 9)
- FN1 (fibronectin 1)
- ABCC6 (ATP binding cassette subfamily C member 6)
- TK1 (thymidine kinase 1)
- ABCF2 (ATP binding cassette subfamily F member 2)
- ABCA9 (ATP binding cassette subfamily A member 9)
- ABCB1 (ATP binding cassette subfamily B member 1)
- ESR1 (estrogen receptor 1)
- ABCG8 (ATP binding cassette subfamily G member 8)
- ABCB11 (ATP binding cassette subfamily B member 11)
- TERF1 (telomeric repeat binding factor 1)
- ABCA5 (ATP binding cassette subfamily A member 5)
- GRB2 (growth factor receptor bound protein 2)
- TAP1 (transporter 1, ATP binding cassette subfamily B member)
- CSNK2A1 (casein kinase 2 alpha 1)
- STAT1 (signal transducer and activator of transcription 1)
- BRCA1 (BRCA1 DNA repair associated)
- ABCC3 (ATP binding cassette subfamily C member 3)
- UBC (ubiquitin C)
- CDK2 (cyclin dependent kinase 2)
- ABCA1 (ATP binding cassette subfamily A member 1)
- ATM (ATM serine/threonine kinase)
- ABCA3 (ATP binding cassette subfamily A member 3)
- MSN (moesin)
- CFTR (CF transmembrane conductance regulator)
- TERF2 (telomeric repeat binding factor 2)
- ABCA6 (ATP binding cassette subfamily A member 6)
- ABCC1 (ATP binding cassette subfamily C member 1 (ABCC1 blood group))
- ABCC12 (ATP binding cassette subfamily C member 12)
- TAP2 (transporter 2, ATP binding cassette subfamily B member)
- ABCC10 (ATP binding cassette subfamily C member 10)
- VCP (valosin containing protein)
- ABCA13 (ATP binding cassette subfamily A member 13)
- EZR (ezrin)
- ABCC11 (ATP binding cassette subfamily C member 11)
- SUMO1 (small ubiquitin like modifier 1)
- SRC (SRC proto-oncogene, non-receptor tyrosine kinase)
- SUMO2 (small ubiquitin like modifier 2)
- STAT3 (signal transducer and activator of transcription 3)
- ABCA7 (ATP binding cassette subfamily A member 7)
- ABCA10 (ATP binding cassette subfamily A member 10)
- ABCF3 (ATP binding cassette subfamily F member 3)
- ABCE1 (ATP binding cassette subfamily E member 1)
- ABCG1 (ATP binding cassette subfamily G member 1)
- RAD23B (RAD23 nucleotide excision repair protein B)
- ABCG5 (ATP binding cassette subfamily G member 5)

Set: Human adenovirus 63 IVa2 protein (gene: IVa2)
